PFOCR Pathways 2023
Organism: Homo sapiens
Source: Enrichr
Each entry lists genes read from a pathway figure of a published paper.

## PMC4449696 F2
Genes: RXRA, CDK7, RBP4, RARA, STRA6, JAK2

## PMC2810486 F1
Genes: TLR2, MYD88, IL6, IL16, TIRAP, TRAF3, TLR4

## PMC4081676 F1
Genes: TGFB1, PPARA, CAT, UCP3, UCP2, FGF21, CD36, SIRT1

## PMC6964830 F8
Genes: FKBP10, WWC1, FKBP9, NPHP4, ISLR, MOB1A

## PMC7870688 F1
Genes: TGFB1, SMAD3, SMAD2, SMAD5, SMAD4, SMAD1, SMAD7

## PMC2812788 F1
Genes: MYD88, ABCA1, ABCG1, LCAT, CD14, TLR4

## PMC7435027 F4
Genes: IDH1, IDH2, MTHFD1, ME2, ME1

## PMC2814429 F2
Genes: ATG3, ATG10, FADD, ATG7, MTOR, ATG5, C3, ATG12

## PMC2814453 F1
Genes: RHEB, PTEN, TSC2, TSC1, PDK1, MTOR

## PMC2814543 F4
Genes: SOCS3, RHEB, TSC2, TNF, MTOR

## PMC2815016 F3
Genes: PDIA4, XBP1, TRAF2, ATF6, ATF4

## PMC2815088 F4
Genes: IRS1, IST1, AKT1, AKT2, PTEN, PDK1, PDK2

## PMC2815894 F2
Genes: PC, RCN1, PCX, ABI1, RAC1, GC

## PMC2816026 F7
Genes: NEK9, MET, FYN, CBL, MARK2

## PMC2816169 F6
Genes: PROKR1, RCAN1, RCAN2, RCAN3, PROK1

## PMC2733936 F1
Genes: BAD, XIAP, BAX, TRAF2, BID

## PMC2817557 F2
Genes: IK, IRF3, LBP, TIRAP, NOD2, IRAK4, TLR4

## PMC2817888 F3
Genes: CDK2, ATM, CDC25A, ATR, CDC25C

## PMC1501017 F2
Genes: CASP9, CAD, APAF1, BAX, CASP3, FADD, BID

## PMC2818233 F2
Genes: DAXX, CUL3, PDX1, SPOP, RBX1-PS, RBX1

## PMC2819006 F1
Genes: MLH1, APC, MSH6, BRAF, MSH2

## PMC2819754 F1
Genes: APC, STAT1, STAT4, IFNG, FOS, CD28, TYK2, JAK2

## PMC2819754 F2
Genes: IL4, IL4R, APC, CD28, STAT6, GATA3

## PMC2819802 F1
Genes: GADD45B, TRADD, FADD, TNF, TRAF2, BID

## PMC2820199 F3
Genes: NFKBIA, BCL2, BAX, PTEN, EGFR

## PMC2820234 F3
Genes: EGR1, VDR, EBP, CDK5, KSR1, CD14

## PMC2820251 F1
Genes: MAVS, TBK1, TRAF6, IRF3, TRIM25, TRAF3, TANK

## PMC2820477 F2
Genes: VANGL2, RYK, APC, LRP6, LRP5, ROR2, CDC42

## PMC2820587 F3
Genes: CCND1, AURKA, BAX, CLDN1, MDM2

## PMC2820725 F4
Genes: CD86, LCK, CD80, CD28, GRB2, LAT

## PMC2821718 F3
Genes: MYD88, GSK3B, TRAF6, IRF3, TRAF3, IL17RC

## PMC6613635 F1
Genes: TF, IL6, APC, TRF, TNF, F3, TLR4

## PMC2822054 F1
Genes: ERBB3, MYC, GRB2, PDK1, EGFR, MDM2

## PMC7241659 F1
Genes: MYC, CD28, CD36, HIF1A, MTOR

## PMC2822937 F7
Genes: ERBB4, ERBB2, ERBB3, PTEN, GRB2, EGFR

## PMC2822975 F1
Genes: TRADD, PTEN, TSC2, MTOR, EGFR

## PMC2823977 F1
Genes: ENDOG, CASP9, FAS, TRADD, BAX, CASP3, FADD, TRAF2

## PMC6611507 F4
Genes: EGF, CD4, CSF1, MYC, BCL3, NOS2, CCL18

## PMC7527574 F1
Genes: SRC, AXL, BAD, HGF, MTOR

## PMC2826517 F1
Genes: AR, PELP1, SRC, EGF, STAT3, EGFR

